Organism: Homo sapiens
Source: miEAA, GO Annotations indirect mature

microRNAs (1):
hsa-miR-34c-5p

microRNA set: inner mucus layer (GO:0070702)
